Organism: Homo sapiens
Source: MSigDB 2026.2.Hs, GO biological process

Members (10):
- BUD23 (BUD23 rRNA methyltransferase and ribosome maturation factor)
- EMG1 (EMG1 N1-specific pseudouridine methyltransferase)
- FDXACB1 (ferredoxin-fold anticodon binding domain containing 1)
- METTL15 (methyltransferase 15, mitochondrial 12S rRNA N4-cytidine)
- METTL15P1 (methyltransferase like 15 pseudogene 1)
- NOP2 (NOP2 nucleolar protein)
- NSUN5 (NOP2/Sun RNA methyltransferase 5)
- NSUN6 (NOP2/Sun RNA methyltransferase 6)
- SPOUT1 (SPOUT domain containing methyltransferase 1)
- TRMT112 (tRNA methyltransferase activator subunit 11-2)

Set: GOBP_RRNA_BASE_METHYLATION
rRNA base methylation
Exact source: GO:0070475
